Organism: Homo sapiens
Source: GenCC gene-disease validity submissions

Genes (1):
- PDZD7 (PDZ domain containing 7): strong (autosomal recessive, Labcorp Genetics (formerly Invitae)) PMID:6416264 PMID:20440071

Disease: hearing loss, autosomal recessive 57
Identifier: MONDO:0033201
